Transcription factor: ZBTB45 (zinc finger and BTB domain containing 45)
Species: Homo sapiens
Database: ChEA3 tissue library, heart
Content: genes co-expressed with the factor in samples of this tissue

Co-expressed genes (300):
OGFOD2, TMEM102, NAA60, ALKBH6, SELENON, ABHD16A, RNF166, OVCA2, NUDT14, MED27, ATG101, EEF2KMT, RITA1, KDM8, SLC50A1, ORAI3, ZNF174, MBLAC1, MRPS2, CENPBD1P, INCA1, RIOX1, FADD, THTPA, SUV39H1,
SERGEF, C6orf47, MRPL36, MDP1, GFER, NOL12, GFOD3P, SLX1B, ALX3, NEURL4, EMC9, CD27, STRIP1, ZNF341, TZMP1, RASA4CP, FAM86EP, POMT1, CFAP410, PCED1B, PIGBOS1, SLC25A1P5, TMEM191A, RP11-108M9.5, FAM187A,
FAM86C1P, POLDIP2, PHKG2, POLR1H, TRIOBP, C10orf143, DNAAF19, TSTD3P, CDK3, GPS2, GBGT1, FTCD, AP000347.4, TTC36, ZDHHC4, MYG1, HAUS5, RP11-96L14.7, ZFP41, VPS11, TMEM191B, SMIM10L2B, RBFA, RP11-274B21.12, ZC3H10,
TGFBR3L, KDM4D, OS9, ARMH1, ABHD11, ZCCHC18, BAHD1, FAM86HP, MANEAL, SLC38A3, EXO5, RP11-261C10.7, KTI12, LA16C-306E5.2, CBR3, STPG4, ST7, SYNJ2BP-COX16, RPS9P1, AC213203.1, GLUD1P3, RP3-461F17.3, ZNRF2P2, UCHL3, RP11-727A23.1,
FUT4, ZSWIM9, HPD, C20orf204, SULT1A3, RASA4DP, MAPK8IP1, ZBTB45P1, AGAP14P, GLYCTK, AP003419.11, FAM86FP, APOBEC3B, SLC12A5, RAET1G, RP11-104G3.2, KRT18P34, NUPR2, CALHM6, AC108938.5, TMEM265, PPIEL, FAM182B, PINK1, RP11-453E17.3,
C1QTNF9B, CYP27B1, FAM231D, CHRM1, GS1-259H13.13, ATP2C2, TPBGL, SULT1A2, TIRAP, MSH5-SAPCD1, KIF9, RP11-27I1.4, RPS4XP16, MGAT2, ADRB3, BPI, CROCCP2, CICP16, FTCDNL1, SMURF2P1, SAPCD1, ZBTB45P2, ALDH3A1, ENO4, RP11-903H12.5,
SUGT1P1, RP11-795F19.5, C3orf80, YTHDF3, MIPEPP3, ZFAT, PSCA, OR2A20P, MISFA, RP11-848P1.9, BRD3OS, SLC25A18, IGSF22, CTD-2574D22.6, RP11-17M15.2, NRN1L, RPL23AP87, NT5C1B, PCBP2, HLA-J, ALPP, ERLEC1P1, FLRT1, CH17-13I23.3, RP11-343C2.9,
LRRC74BNL, RP11-475I24.9, LRRC37A11P, RP4-614O4.11, CCDC192, TMED6, MS4A15, AC010547.9, RNASE7, CT62, TCP10L, RP1-34B20.4, ZNF205, LINC03124, AGAP10P, ENDOU, AC090958.5, ERICH6, KCNE2, PTCHD3P1, PLA2G15, RPSAP41, CFAP99, KRTAP5-2, METTL17,
TRGV3, PDXDC1, PFN1P6, BEST4, BCAS1, MRPS31P4, CELF6, NINJ2, RP11-50E11.2, RPL23AP53, RP3-465N24.5, KRT6A, RP11-55J15.2, ZNF512, ZFP92, KRT5, MYADM, EEF1DP2, HCAR3, RP11-111F5.5, NUS1P2, LAP3, RP11-211N8.3, TSSK1B, RPL23AP49,
LMO7DN, ATE1OSP, GLUD1P2, ULK4P2, RP11-403P17.5, FBXW10B, GCSHP5, HCG27, DMBT1, RP11-123K3.4, C3orf86P, ST3GAL1P1, AP002884.2, INHCAP, UBXN8, ANKRD13C-DT, SORD2P, RP11-250H24.2, AC007389.1, CTD-2666L21.1, SLX1A, MUC5B, ZNF705A, ADAD2, TP53TG3D,
LA16C-60H5.7, PRSS21, FAM3D, DEFB109D, KRT4, AC025335.1, SAA4, LINC02881, DFFBP1, RP11-495P10.10, KRT13, TP53TG3, OR8T1P, NR2E3, FLVCR2, GPAA1P1, FSIP1, RAB44, RP11-307N16.6, PFN1P3, HCG22, RP5-937E21.8, MED11, ACMSD, CH17-478G19.2,
RP11-407P15.1, ALDH3B2, CH17-385C13.2, AC018804.6, SMIM2, RPS21P4, RP11-106M3.2, ZNF57, LY6D, KLRA1P, CDIPTOSP, AC027682.1, SPDYE18, RP11-1221G12.2, RP11-392E22.5, RP11-403I13.4, WEE2, LRCOL1, FAM91A3P, XX-FW81066F1.2, RP11-697N18.3, UGT1A6, LILRA3, CSNK2A3, TMEM61
